# arginine metabolic process

Organism: Dictyostelium discoideum
Source: Gene Ontology annotations
Aspect: biological process
Evidence codes: IBA biological aspect of ancestor; IEA electronic annotation

The chemical reactions and pathways involving arginine, 2-amino-5-(carbamimidamido)pentanoic acid.

Genes annotated directly (2):
- DDB_G0289195 (arginase/agmatinase/formiminoglutamase family protein): involved in, IBA
- argD (acetylornithine 5-aminotransferase): involved in, IEA

Further genes annotated to more specific terms (5):
argB argC argE argJ oatA

Identifier: GO:0006525
Synonyms: arginine metabolism
Parent terms: is a amino acid metabolic process; is a carboxylic acid metabolic process
Child terms with annotated genes: L-arginine biosynthetic process (5); L-arginine catabolic process (1)
